# protein demethylation (GO:0006482)

Organism: Drosophila melanogaster
Source: FlyEnrichr library GO Biological Process GeneRIF
Set type: genes linked to the term through PubMed papers that mention both

Genes (15):
RYBP, Lsd-1, Kdm4A, Nap1, Kdm2, p53, Utx, Kdm4B, HDAC1, Ku80, N, 192347, Su(var)205, Kdm5, asf1
